# delayed onset of stress granule disassembly

Organism: Schizosaccharomyces pombe
Source: PomBase single-locus phenotype annotations

A cellular process phenotype observed in the vegetative growth phase of the life cycle in which stress granule disassembly begins later than normal.

Genes whose perturbation gives this phenotype (2):
- tif211 (translation initiation factor eIF2 subunit alpha): tif211-S52A (amino_acid_mutation, Not assayed or wild type, microscopy) PMID:21098141
- sty1 (mitogen-activated protein kinase Sty1): sty1delta (deletion, microscopy) PMID:21098141

Identifier: FYPO:0002352
Synonyms: delayed onset of cytoplasmic stress granule disassembly; delayed onset of stress granule disassembly during vegetative growth; delayed stress granule disassembly
Parent terms: is a abnormal stress granule disassembly
